# PMC3348545-NIHMS263168-supplement-3.pdf-198-ZNF250 ZNF250

Organism: Homo sapiens
Source: Enrichr library Rummagene transcription factors
Set type: gene sets mined from supplementary tables of open-access papers
Resource: https://rummagene.com/

Genes (31):
ABCF1, ATAT1, GABBR1, GNL1, MOG, MRPS18B, OR10C1, OR11A1, OR2H1, OR2H2, OR2J1, OR2J2, OR2J3, OR2W1, POLR1H, PPP1R10, PPP1R11, PRR3, RNF39, RPP21, TMEM242, TRIM10, TRIM15, TRIM26, TRIM27,
TRIM31, TRIM39, TRIM40, UBD, ZFP57, ZNF250

Study: PMC3348545
